# DUSP8

Organism: Homo sapiens
Source: miEAA, miRTarBase mature

microRNAs (36):
- hsa-miR-6783-5p
- hsa-miR-7107-5p
- hsa-miR-33b-5p
- hsa-miR-4485-3p
- hsa-miR-33a-5p
- hsa-miR-320a-3p
- hsa-miR-7515
- hsa-miR-298
- hsa-miR-4528
- hsa-miR-1234-3p
- hsa-miR-3154
- hsa-miR-374a-5p
- hsa-miR-95-3p
- hsa-miR-410-3p
- hsa-miR-7845-5p
- hsa-miR-369-3p
- hsa-miR-374b-5p
- hsa-miR-6782-3p
- hsa-miR-6844
- hsa-miR-190a-3p
- hsa-miR-186-5p
- hsa-miR-4729
- hsa-miR-4724-3p
- hsa-miR-130b-3p
- hsa-miR-4271
- hsa-miR-3158-5p
- hsa-miR-4725-3p
- hsa-miR-5011-5p
- hsa-miR-4475
- hsa-miR-93-5p
- hsa-miR-5692c
- hsa-miR-1277-5p
- hsa-miR-3680-3p
- hsa-miR-21-5p
- hsa-miR-6780b-5p
- hsa-miR-5692b
